# Infiltrating monocyte, Intestine

Organism: Homo sapiens
Source: CellMarker 2.0
Tissue: Intestine
Condition: normal

Marker genes (1):
- Calprotectin: experiment (PMID 34566985)

Papers: Optimal Isolation Protocols for Examining and Interrogating Mononuclear Phagocytes From Human Intestinal Tissue. Frontiers in immunology 2021 (PMID 34566985)
